E2F6 (Homo sapiens): relations recorded in MSigDB transcription factor motif sets

E2F6 has its expression controlled by HNF1A; NRF1; YY1.